FOXB2 (forkhead box B2)
Homo sapiens, ChEA3 tissue library, adipose

Content: genes co-expressed with the factor in samples of this tissue

Co-expressed genes (300):
ANGPT4, RP11-98J23.1, CSNK1G2P1, GOLGA6L2, RP11-823P9.3, CPNE6, RP3-407E4.3, REXO1L6P, PNMA5, KLK15, SCRT2, ZAN, SLC22A8, KNCN, POM121L6P, RP11-989E6.11, APOC2, PRR36, KRTAP10-10, CHRNA4, GPR179, GNG13, TULP1, GRM4, KLK4,
SPATA31B1P, DDX11L16, FOXP3, CT476828.21, CT476828.5, U82671.8, SPATA31A1, ACTL9, GFY, EPHA8, HTR6, PAX2, MUC6, AC069513.1, KCNC1, MUC2, RP11-794P6.2, HTR3C, RP11-1023L17.2, OTOG, MFRP, PLA2G2F, RTP5, RP11-24M17.5, DNM1P31,
U82695.5, CGB7, LLNLR-304A6.2, KRTAP10-11, RP11-395C17.1, OPN1MW, CAPN13, MUC4, LL0XNC01-16G2.1, ALG3P1, GOLGA8G, GOLGA6D, SPMAP2, KCNJ9, IGFN1, ZDHHC22, LHFPL4, SPATA31E3P, FOXN1, CYP2F1, AC079355.1, USP17L11, KCNH4, RP11-404K5.2, FOXI2,
CYP2A13, MUC12, POM121L3P, CACNA1F, C3P1, DNAJB8, ACTL11P, PGLYRP2, RP11-216N14.5, HOXB1, PLK5, SLC6A3, EMX1, CYP2A7P1, JPH4, C19orf84, RP11-104H15.12, GSX1, TMEM235, ACTL6B, FGD5P1, TMEM179, ASIC4, NCAN, DNM1P34,
EPS8L3, CFAP99, SCRT1, MAP1B, PAX4, AC114783.1, HTR1A, SOHLH1, COL2A1, GPR148, SLC6A11, AC009299.4, PALM3, KCNT1, CATSPERG, FOXB1, CARMIL3, MUC5B, PNCK, CACNA1B, SLC23A1, HRH3, INHBC, TEX13B, ST8SIA2,
NAA11, RP1-161N10.1, ABC13-47488600E17.1, ONECUT1, KLK2, CIMIP5, ATP6V0CP1, OR5BD1P, PRSS27, RP1L1, RP11-483E23.2, SLC34A1, HCN4, GGT3P, PSMB11, SLC6A7, OTX1, C10orf71, MTND5P31, NAT16, RP11-342M3.2, COL11A2P1, DAO, TMPRSS6, AC026369.1,
MUC3A, KLK3, MESTP1, NPBWR2, GRM2, SPATA31A5, CBX1P5, RP11-272L13.2, DISP3, SYTL5, RP11-611O2.6, TMEM91, ODAD1, MUC17, ONECUT3, SYT3, PRR21, SIAH3, FAM90A27P, OR10H5, SLC12A3, PRR30, MAGEA4, CCDC33, BSND,
CACNG8, KRTAP10-8, USP17L24, USP17L25, USP17L26, FEV, SLC29A4P2, ZIC3, MTCO1P8, FBN3, C16orf96, GOLGA6L17P, ANKLE1, COX6B2, SACK1C, AC105339.1, GOLGA6L1, AQP6, KLHL35, KRT127P, MPIG6B, ODF4, IGDCC3, HAP1, CARMIL2,
RASGEF1A, RSPO4, SLC47A2, REXO1L1P, RP11-147B8.4, FAM169BP, CALB1, LRTM2, PROKR2, CICP11, ASCL1, RP11-432M8.5, USP17L23, KRTAP10-9, IFNL3, GRID2IP, B3GALT5, PROM2, RP11-382D8.5, AC008132.13, TBC1D27P, PDSS1P1, RP11-129G17.2, TTLL8, SDR42E2,
CYP4B1, MAGEC3, TUBB4A, FKBP4P7, FGF22, KIR2DL5A, CREB3L3, OR10P1, RP11-797H7.1, CCDC27, ODAD3, ACTL7B, RP11-798K23.3, RP11-240B13.2, PLA2G4D, IGFL1, LMX1B, FAM131C, PLEKHD1, TNFRSF13B, MAPK4, MUC5AC, C13orf42, MSLNL, USP17L14P,
RP11-395L14.13, IL13, VRTN, B3GNT6, KRT42P, RP11-95P9.1, PPP2R2C, ANKRD60, SDK2, KRT3, ERVW-2, MROH7, RP11-1379J22.7, KLK14, CYP8B1, OR14J1, GJB4, SLC6A10P, CRX, SSX2, GABRP, DPYSL5, KCNA7, GPR55, AMELX,
RP11-692E14.1, NR5A1, WDR38, AVPR1B, STRC, TCF3P1, TBX6, RCVRN, CABP2, SLC22A7, AMHR2, KRT9, RTBDN, PRSS33, GOLGA6L22, SLC30A3, RP13-461N9.2, MAB21L4, GFI1B, PSORS1C1, RP11-702C7.2, NXF5, CTC-281F24.5, HMGB1P39, ITIH6
